Organism: Homo sapiens
Source: Harmonizome dataset GeneSigDB Published Gene Signatures
Set type: PubMedID
Association: gene-PubMedID associations by PubMedID of publication reporting gene signature
Measurement: association by data aggregation

Genes (177):
PIGL SNORA21 SYNRG HEXIM1 SLC38A10 TMEM97 AXIN2 SOS1 CBX2 SCPEP1 PSMC5 PMP22 GPRC5C SLC25A10 RPS6KB1 DHRS7B EME1 TACO1 MRPL10 ANAPC11 CRK GPS2 MRPL38 LRRC59 KIF18B
BIRC5 KPNA2 UTP18 DUS1L GOSR1 NME2 MSI2 SRR GAS7 ALYREF MYO18A GPS1 ETV4 KPNB1 BPTF BRIP1 TMEM220 EIF4A3 NAT9 VMA12 SMC6 JMJD6 MAP2K3 SLC35F6 TNFAIP1
ATP2A3 ASGR1 EZH1 TIMM22 SCO1 MINK1 RASD1 CTDNEP1 ARMC7 PHB1 GPATCH11 NUP85 GJC1 ICAM2 POLG2 ANKFY1 EPN2 CDC6 ANKRD40 GOSR2 MRPL58 ATPAF2 TK1 CHRNB1 CCDC47
TMEM106A TNFSF13 HADHA GLTPD2 ZBTB4 SLC30A6 NTN1 DCAF7 HCRT ALDH3A2 MKS1 SMCR8 SRP68 CEP95 PAFAH1B1 SMURF2 PHF23 NCOR1 RNF135 PPM1D CD300LF HSD17B1 STAT3 LUC7L3 NCBP3
ARHGAP23 WSB1 MED9 ZNF18 UBE2O KHK FTSJ3 DHX57 TOP2A NOL11 P4HB CCR7 SUMO2 MRPS23 ANKFN1 FOXK2 TRPV2 WIPF2 BRCA1 NME1-NME2 MRPL27 RPL38 KRTAP4-8 ABCC3 TUBD1
ALDOC MAP2K4 NEK8 PYCR1 GEN1 BIRC6 SGSH DPH1 TSEN54 RAB10 ULK2 SMG8 DHX40 ACADVL TBX2 RFFL UTP6 RAD51C MED13 INTS2 ATP5PD SRSF2 SLC25A19 JPT1 ATP5MC1
PITPNA TRAPPC1 NDUFAF8 SEC14L1 SRSF1 NDEL1 PTRH2 MRPS7 FLOT2 RNASEH1 CA10 AKAP1 SUPT4H1 CTC1 ACBD4 BAIAP2 CCL15 MYO1C ARL16 FLII GTF3C2 KSR1 NEURL4 STX8 EFCAB13
TOM1L2 ADCY3

Gene list: 17533364-TableS2
Study: PMID:17533364
Link: http://genesigdb.org/genesigdb/signaturedetail.jsp?signatureId=17533364-TableS2
